Coffin-Siris syndrome 8
Rattus norvegicus, Alliance of Genome Resources disease annotations

A Coffin-Siris syndrome characterized by variable degrees of impaired intellectual development including speech impairment, hypotonia, feeding difficulties, and behavioral abnormalities and variable occurence of other dysmophic features that has material basis in heterozygous mutation in the SMARCC2 gene on chromosome 12q13.

Identifier: DOID:0112367
Synonyms: CSS8; SMARCC2-RELATED BAFOPATHY; SMARCC2-RELATED CONDITION
Parent terms: is a Coffin-Siris syndrome
Evidence codes: IEA electronic annotation

Associated genes (1):
- Smarcc2 (SWI/SNF related BAF chromatin remodeling complex subunit C2): implicated via orthology, IEA based on SMARCC2 (Hsa)
